Panel: Mendeliome (part 18 of 24)
Species: Homo sapiens
Database: PanelApp Australia gene panels (green: diagnostic grade; amber: borderline; red: low evidence)
Description: This panel was developed and is maintained by VCGS, and contains genes currently associated with Mendelian gene disorders. This excludes genes listed in the Incidentalome. It is a consensus panel used by RMH.

Genes on the panel, continued:
- MIDEAS: amber, (monoallelic; Neurodevelopmental disorder, MONDO:0700092, ELMSAN1-related)
- CD70: green, (biallelic; Lymphoproliferative syndrome 3, MIM# 618261) PMID:28011864 PMID:28011863
- CIZ1 (CDKN1A interacting zinc finger protein 1): amber, (monoallelic; Dystonia 23 MIM#614860) PMID:27163549 PMID:29154038
- KATNIP: green, (biallelic; Joubert syndrome 26, MIM# 616784) PMID:26714646 PMID:27245168
- SBDS (SBDS ribosome maturation factor): green, (biallelic; Shwachman-Diamond syndrome, MIM# 260400)
- BBS9: green, (biallelic; Bardet-Biedl syndrome 9, MIM#615986; MONDO:0014437) PMID:16380913 PMID:22353939
- ADH1B: red, (monoallelic; Aerodigestive tract cancer, squamous cell, alcohol-related, protection against} MIM#103780; {Alcohol dependence, protection against} MIM#103780)
- USH2A: green, (biallelic; Usher syndrome, type 2A, MIM# 276901; Retinitis pigmentosa 39, MIM#613809) PMID:12427073 PMID:20507924
- POU3F2: green, (monoallelic; Autism spectrum disorder, NDD, and adolescent-onset obesity; neurodevelopmental disorder MONDO:0700092, POU3F2-related)
- SRPRA: amber, (monoallelic; Schwachman-Diamond syndrome MONDO:0009833, SRPA-related) PMID:36223592
- EDA: green, (x-linked; Ectodermal dysplasia 1, hypohidrotic, X-linked MIM#305100; Tooth agenesis, selective, X-linked 1 MIM#313500) PMID:27144394 PMID:8696334
- CRX: green, (both monoallelic and biallelic; Leber congenital amaurosis 7, MIM# 613829; Cone-rod retinal dystrophy-2 MIM#120970) PMID:12208271 PMID:9931337
- MED11: green, (biallelic; Neurodegeneration with developmental delay, early respiratory failure, myoclonic seizures, and brain abnormalities, MIM# 620327) PMID:36001086
- LIAS: green, (biallelic; Hyperglycinemia, lactic acidosis, and seizures, MIM# 614462) PMID:22152680 PMID:24334290
- EIF5A: green, (monoallelic; Faundes-Banka syndrome, MIM# 619376; Intellectual disability) PMID:33547280
- CELA3B: amber, (monoallelic; Chronic pancreatitis, MONDO:0008185, CELA3B-related) PMID:31369399 PMID:33565216
- HOGA1: green, (biallelic; Hyperoxaluria, primary, type III MIM#613616) PMID:20797690 PMID:21896830
- SRD5A3: green, (biallelic; Congenital disorder of glycosylation, type Iq, MIM#612379; Kahrizi syndrome, MIM# 612713) PMID:32424323
- OSM: green, (biallelic; bone marrow failure syndrome MONDO:0000159) PMID:39847438 PMID:40309776
- POLR3F: red, (monoallelic; Immunodeficiency 101 (varicella zoster virus-specific), MIM# 619872) PMID:30211253
- GTF2I: green, (monoallelic; Neurodevelopmental disorder MONDO:0700092, GTF2I-related) PMID:40962490
- KLF1: green, (both monoallelic and biallelic; Dyserythropoietic anaemia, congenital, type IV, MIM# 613673; MONDO:0013355) PMID:21055716 PMID:33339573
- UBR4: amber, (monoallelic; Episodic ataxia; progressive neurological deterioration) PMID:29062094 PMID:23982692
- TSHZ3: amber, (monoallelic; congenital anomaly of kidney and urinary tract MONDO:0019719) PMID:27668656 PMID:34919690
- FBLN2: red, (monoallelic; Pulmonary arterial hypertension MONDO:0015924, FBLN2-related) PMID:33971972
- ABAT: green, (biallelic; GABA-transaminase deficiency, MIM# 613163; mtDNA depletion syndrome (MDS)) PMID:25738457 PMID:27903293
- PCSK2: red, (unknown; diabetes mellitus MONDO:0005015) PMID:26607656 PMID:7698505
- ANO1: amber, (both monoallelic and biallelic; Intestinal dysmotility syndrome, MIM# 620045; Moyamoya disease 7, MIM# 620687) PMID:32487539 PMID:37253099
- FDX2: green, (biallelic; inborn mitochondrial myopathy MONDO:0009637) PMID:24281368 PMID:28803783
- RELB: green, (biallelic; Immunodeficiency 53, MIM#	617585; T cells: normal number, poor diversity, poor function) PMID:7834753 PMID:26385063
- MAP3K7: green, (monoallelic; Cardiospondylocarpofacial syndrome 157800 AD; Frontometaphyseal dysplasia 2 617137 AD) PMID:27426734 PMID:27426733
- TAF13: amber, (biallelic; Intellectual developmental disorder, autosomal recessive 60, MIM# 617432) PMID:28257693 PMID:40679298
- AXL: red, (monoallelic; Kallman syndrome, MONDO:0018800, AXL-related; normosmic idiopathic hypogonadotropic hypogonadism) PMID:18787040 PMID:24476074
- EIF3K: amber, (biallelic; EIF3K-related neurodevelopmental disorder,  MONDO:0700092) PMID:40219605
- MCM7 (minichromosome maintenance complex component 7): amber, (biallelic; Syndromic disease, MONDO:0002254, MCM7-related; Meier-Gorlin syndrome) PMID:33654309 PMID:34059554
- LGI4: green, (biallelic; Arthrogryposis multiplex congenita, neurogenic, with myelin defect, MIM#617468) PMID:28318499 PMID:34288120
- MLPH: green, (biallelic; Griscelli syndrome, type 3, MIM# 609227) PMID:12897212 PMID:32864751
- SMCHD1: green, (monoallelic; Bosma arhinia microphthalmia syndrome, MIM 603457; Arhinia, choanal atresia, microphthalmia MONDO:0011323) PMID:31600781 PMID:28067909
- SPART: green, (biallelic; Troyer syndrome, MIM# 275900; SPG20) PMID:12134148 PMID:20437587
- FMN1 (formin 1): amber, (biallelic; Hearing loss disorder MONDO:0005365) PMID:20610440 PMID:19383632
- PKLR (pyruvate kinase L/R): green, (biallelic; Pyruvate kinase deficiency, MIM# 266200; Adenosine triphosphate, elevated, of erythrocytes, MIM# 102900) PMID:1896471 PMID:9160692
- TLR4: red, (biallelic; Inflammatory bowel disease MONDO:0005265) PMID:32042729 PMID:31442584
- ETFB: green, (biallelic; multiple acyl-CoA dehydrogenase deficiency MONDO:0009282) PMID:7912128 PMID:12815589
- CDON: green, (monoallelic; Holoprosencephaly 11, MIM# 614226; MONDO:0013642) PMID:21802063 PMID:26529631
- TREX1: green, (both monoallelic and biallelic; Aicardi-Goutieres syndrome 1, dominant and recessive; Chilblain lupus) PMID:21937424
- SEMA5A: amber, (monoallelic; Intellectual disability; autism) PMID:26395558
- DNMBP: green, (biallelic; Cataract 48, MIM#618415) PMID:30290152
- ASL: green, (biallelic; Argininosuccinic aciduria MIM#207900; Urea cycle disorders and inherited hyperammonaemias) PMID:2263616 PMID:12384776
- MAMLD1: green, (x-linked; Hypospadias 2 (MIM#300758)) PMID:26815876 PMID:31555317
- COL9A3: green, (both monoallelic and biallelic; Epiphyseal dysplasia, multiple, 3, with or without myopathy, MIM# 600969; Stickler syndrome, type VI, MIM# 620022) PMID:33633367 PMID:30450842
- SMARCC2: green, (monoallelic; Coffin-Siris syndrome 8; OMIM #618362) PMID:30580808
- TNFSF12: red, (monoallelic; Inborn error of immunity, MONDO:0003778, TNFSF12-related) PMID:23493554
- RAMP2: amber, (monoallelic; Open angle glaucoma MONDO:0005338, RAMP2-related) PMID:31000793
- TMC1: green, (both monoallelic and biallelic; Deafness, autosomal dominant 36, MIM# 606705; Deafness, autosomal recessive 7, MIM# 600974) PMID:11850618 PMID:17250663
- PRICKLE2: amber, (monoallelic; Neurodevelopmental disorder MONDO:0700092, PRICKLE2-related) PMID:34092786 PMID:21276947
- CAPN3: green, (both monoallelic and biallelic (but biallelic mutations cause a more severe disease form); Muscular dystrophy, limb-girdle, autosomal dominant 4, MIM# 618129; Muscular dystrophy, limb-girdle, autosomal recessive 1, MIM# 253600) PMID:31937337 PMID:28881388
- FAM149B1: green, (biallelic; Joubert syndrome 36 MONDO:0032902; Ciliopathy)
- ARAP3: amber, (monoallelic; Lymphoedema, MONDO:0019297, ARAP3-related) PMID:32908855
- GCK: green, (both monoallelic and biallelic; Diabetes mellitus, noninsulin-dependent, late onset, AD (MIM#125853); Diabetes mellitus, permanent neonatal 1, AR (MIM#606176)) PMID:19790256
- FANCF: green, (biallelic; Fanconi anaemia, complementation group F 603467; MONDO:0011325) PMID:10615118 PMID:31288759
- PPP2CA: green, (monoallelic; Neurodevelopmental disorder and language delay with or without structural brain abnormalities; OMIM #618354) PMID:30595372
- TTLL5: green, (biallelic; Cone-rod dystrophy 19, MIM# 615860, MONDO:0014372) PMID:24791901 PMID:34203883
- SCRIB: red, (unknown) PMID:24140112 PMID:23922697
- EIF2S3: green, (x-linked; MEHMO syndrome, MIM# 300148) PMID:23063529 PMID:27333055
- SETD5: green, (monoallelic; Intellectual disability, autosomal dominant 23 (MIM # 615761)) PMID:29484850
- TNF: red, (unknown) PMID:26117714
- RNU4-2: green, (both monoallelic and biallelic; Neurodevelopmental disorder with hypotonia, brain anomalies, distinctive facies, and absent language, MIM# 620851; Retinitis pigmentosa, MONDO:0019200, RNU4-2 r) PMID:38991538 PMID:40297424
- SPATA16: green, (biallelic; Spermatogenic failure 6 MIM#102530; Spermatogenic failure 6 MONDO:0007060) PMID:17847006 PMID:27086357
- TAT (tyrosine aminotransferase): green, (biallelic; Tyrosinaemia, type II, MIM# 276600)
- CBX1 (chromobox 1): green, (monoallelic; Neurodevelopmental disorder (MONDO#0700092), CBX1-related)
- SPG21: green, (biallelic; Mast syndrome, MIM# 248900) PMID:14564668 PMID:24451228
- RBSN: green, (biallelic; Kariminejad-Reversade neurodevelopmental syndrome, MIM# 620937) PMID:25233840 PMID:29784638
- ZFPM2: green, (monoallelic; Diaphragmatic hernia 3, MIM# 610187; 46XY sex reversal 9 (MIM#616067)) PMID:16103912 PMID:17568391
- AP5Z1: green, (biallelic; Spastic paraplegia 48, autosomal recessive, MIM# 613647; MONDO:0013342) PMID:26085577 PMID:33543803
- KRT9: green, (monoallelic; Palmoplantar keratoderma, epidermolytic (MIM#144200)) PMID:31525823 PMID:29044727
- GABBR1: green, (monoallelic; Neurodevelopmental disorder with language delay and variable cognitive abnormalities, MIM#620502) PMID:36103875
- SI: green, (both monoallelic and biallelic (but biallelic mutations cause a more severe disease form); Sucrase-isomaltase deficiency, congenital #222900) PMID:3149304 PMID:31557950
- MECOM: green, (monoallelic; Radioulnar synostosis with amegakaryocytic thrombocytopenia 2, MIM#616738) PMID:26581901
- MFF: green, (biallelic; Encephalopathy due to defective mitochondrial and peroxisomal fission 2, MIM# 617086) PMID:22499341 PMID:26783368
- AGTR2: red, (x-linked; X-linked complex neurodevelopmental disorder MONDO:0100148)
- FZD6: green, (biallelic; Nail disorder, nonsyndromic congenital, 1, MIM# 161050; Hydrops fetalis, MONDO:0015193, FZD6-related) PMID:21665003 PMID:23374899
- GTF3C3: green, (biallelic; Neurodevelopmental disorder with dysmorphic facies, brain anomalies, and seizures, MIM# 621201) PMID:28940097 PMID:28097321
- ABCA3: green, (biallelic; Surfactant metabolism dysfunction, pulmonary, 3, MIM# 610921) PMID:15044640
- SLC25A20: green, (biallelic; Carnitine-acylcarnitine translocase deficiency, MIM# 212138) PMID:15363639 PMID:15365988
- FCGR2B: red, (biallelic; {Systemic lupus erythematosus, susceptibility to} MIM#152700) PMID:12115230 PMID:15153543
- CISH: red, (unknown)
- WDR18: red, (monoallelic; Cornelia de Lange syndrome (MONDO:0016033))
- EN2: red, (monoallelic; Complex neurodevelopmental disorder,  MONDO:0100038)
- RPS6KB1: amber, (monoallelic; Hypertrophic cardiomyopathy, MONDO:0005045, RPS6KB1-related) PMID:34916228
- BBS10 (Bardet-Biedl syndrome 10): green, (biallelic; Bardet-Biedl syndrome 10, MIM# 615987) PMID:16582908 PMID:19252258
- TIMM50: green, (biallelic; 3-methylglutaconic aciduria, type IX, MIM# 617698) PMID:27573165 PMID:32369862
- ARV1: green, (biallelic; DEVELOPMENTAL AND EPILEPTIC ENCEPHALOPATHY 38 MIM#61720; Dilated cardiomyopathy)
- ASAH1: green, (biallelic; Spinal muscular atrophy with progressive myoclonic epilepsy, MIM# 159950; Farber lipogranulomatosis, MIM# 228000)
- TTBK1: red, (biallelic; Neurodevelopmental disorder, MONDO:0700092) PMID:41545183
- ASPNAT: red, (biallelic; N-acetylaspartate deficiency - MIM#614063) PMID:11310630 PMID:19807691
- BDP1: red, (biallelic; Deafness, autosomal recessive 112, MIM#618257)
- ESPN: green, (biallelic; Deafness, autosomal recessive 36, MIM# 609006; Deafness, autosomal dominant 91, MIM# 621556) PMID:15286153 PMID:18973245
- TEX11: green, (x-linked; Spermatogenic failure, X-linked 2, MIM# 309120) PMID:25970010 PMID:29661171
- RBBP7: green, (x-linked; Infertility disorder, MONDO:0005047, RBBP7-related) PMID:39932629 PMID:37843278
- G6PC3: green, (biallelic; Dursun syndrome 612541; Neutropenia, severe congenital 4, autosomal recessive 612541) PMID:21385794
- TPCN2: amber, (monoallelic; albinism, TPCN2-related - MONDO:0043209) PMID:20197744 PMID:26918892
- TUBB3: green, (monoallelic; Cortical dysplasia, complex, with other brain malformations 1, MIM# 614039; Fibrosis of extraocular muscles, congenital, 3A, MIM# 600638) PMID:20829227 PMID:25059107
- COL4A4: green, (both monoallelic and biallelic (but biallelic mutations cause a more severe disease form); Alport syndrome 2, autosomal recessive MIM#203780; Hematuria, familial benign MIM#141200) PMID:20301386
- KIT: green, (monoallelic; Piebaldism, MIM# 172800; Gastrointestinal stromal tumor, familial, MIM# 606764)
- PMP2: green, (monoallelic; Charcot-Marie-Tooth disease, demyelinating, type 1G	MIM#618279) PMID:26257172 PMID:26828946
- FAM50A: green, (x-linked; Mental retardation syndrome, X-linked, Armfield type (MIM #300261)) PMID:32703943
- LMOD2: green, (biallelic; Dilated cardiomyopathy, MONDO:0005021)
- ALPK3: green, (both monoallelic and biallelic (but biallelic mutations cause a more severe disease form); Cardiomyopathy, familial hypertrophic 27, MIM# 618052) PMID:26846950 PMID:27106955
- KLK1: red, (monoallelic; [Kallikrein, decreased urinary activity of] 615953; Pulmonary arterial hypertension MONDO:0015924) PMID:31727138 PMID:17573418
- LPAR6: green, (biallelic; Woolly hair, autosomal recessive 1, with or without hypotrichosis, MIM# 609239)
- SCNN1B: green, (both monoallelic and biallelic; Liddle syndrome 1, MIM# 177200; Pseudohypoaldosteronism, type I, MIM# 264350)
- IL2RB: green, (biallelic; Immunodeficiency 63 with lymphoproliferation and autoimmunity, MIM# 618495; Lymphoproliferation, lymphadenopathy, hepatosplenomegaly, autoimmune haemolytic anae) PMID:31040184 PMID:31040185
- SLC4A2: amber, (biallelic; Osteopetrosis, autosomal recessive 9, MIM# 	620366) PMID:34668226 PMID:20507629
- MT-TP: green, (mitochondrial; Mitochondrial disease (MONDO:0044970), MT-TP-related) PMID:7689388 PMID:11196116
- LIPT1: green, (biallelic; Lipoyltransferase 1 deficiency, MIM#616299)
- CRIM1: amber, (monoallelic; Microphthalmia, MONDO:0021129, CRIM1-related) PMID:40114969 PMID:33418956
- LIPI: red, (unknown)
- OTUD5: green, (x-linked; Multiple congenital anomalies-neurodevelopmental syndrome, X-linked, MIM# 301056) PMID:33131077 PMID:33523931
- GFI1: green, (monoallelic; Neutropaenia, severe congenital 2, autosomal dominant, MIM# 613107) PMID:12778173 PMID:20560965
- CYP1B1: green, (biallelic; Anterior segment dysgenesis 6, multiple subtypes, 617315; Glaucoma 3A, primary open angle, congenital, juvenile, or adult onset, 231300) PMID:21730847 PMID:27243976
- GNA11: green, (monoallelic; Hypocalcemia, autosomal dominant 2 MIM#615361; Hypocalciuric hypercalcemia, type II MIM#145981) PMID:23802536 PMID:23802516
- ATP8A2: green, (biallelic; Cerebellar ataxia, mental retardation, and dysequilibrium syndrome 4, MIM#615268) PMID:22892528 PMID:31612321
- MCM4: amber, (biallelic; Immunodeficiency 54 MIM# 609981; Decreased NK cell number and function) PMID:22354167 PMID:22354170
- PSMC5: green, (monoallelic; Yu-Kury neurodevelopmental syndrome, MIM# 621565) PMID:33057194 PMID:38776958
- TMEM260: green, (biallelic; Structural heart defects and renal anomalies syndrome, MIM# 617478) PMID:28318500
- CORIN: red, (monoallelic; Preeclampsia/eclampsia 5 MIM#614595; Cardiomyopathy, familial hypertrophic, 30, atrial (MIM:620734)) PMID:22437503 PMID:37913506
- ZBTB11: green, (biallelic; Intellectual developmental disorder, autosomal recessive 69, OMIM #618383) PMID:29893856
- CDC42BPB: green, (monoallelic; Chilton-Okur-Chung neurodevelopmental syndrome, MIM# 619841) PMID:32031333
- TINF2: green, (monoallelic; Dyskeratosis congenita, autosomal dominant 3, MIM# 613990; Revesz syndrome, MIM# 268130) PMID:18252230 PMID:21477109
- MOGS: green, (biallelic; Congenital disorder of glycosylation, type IIb 606056) PMID:31925597 PMID:30587846
- MYZAP (myocardial zonula adherens protein): green, (biallelic; Cardiomyopathy, dilated, 2K, MIM# 620894) PMID:34899865 PMID:35840178
- S100A13: red, (biallelic; Pulmonary fibrosis, MONDO:0002771, S100A13-related) PMID:40497957 PMID:38099297
- KIF7: green, (biallelic; Joubert syndrome 12, MIM# 200990; Acrocallosal syndrome, MIM# 200990) PMID:21552264 PMID:21633164
- CCND2: green, (monoallelic; Neurodevelopmental disorder, CCND2-related MONDO: 0700092; Microcephaly, MONDO: 0001149)
- CD164: green, (monoallelic; Deafness, autosomal dominant 66, MIM# 616969) PMID:26197441 PMID:35254497
- STAT3: green, (monoallelic; Hyper-IgE recurrent infection syndrome MIM# 147060; Autoimmune disease, multisystem, infantile-onset, 1 MIM# 615952) PMID:17881745 PMID:14566054
- MYOF: amber, (monoallelic; Hereditary angioedema-7 (HAE7), MIM#619366) PMID:32542751 PMID:40797221
- DPF2: green, (monoallelic; Coffin-Siris syndrome 7, MIM#618027) PMID:29429572 PMID:31706665
- ZNF335: green, (biallelic; Microcephaly 10, primary, autosomal recessive (MIM#615095)) PMID:34982360 PMID:23178126
- NGLY1: green, (biallelic; Congenital disorder of deglycosylation, MIM# 615273) PMID:24651605 PMID:27388694
- KAT6A: green, (monoallelic; Arboleda-Tham syndrome MIM#616268) PMID:30245513
- CCIN: green, (biallelic; Spermatogenic failure 91, MIM# 620838) PMID:36546111 PMID:36527329
- STX1B: green, (monoallelic; Generalized epilepsy with febrile seizures plus, type 9, MIM# 616172) PMID:25362483 PMID:33677401
- MB: green, (monoallelic; Myopathy, sarcoplasmic body MIM#620286) PMID:35527200 PMID:30918256
- ABCA1 (ATP binding cassette subfamily A member 1): green, (both monoallelic and biallelic; Tangier disease, MIM# 205400; HDL deficiency, familial, 1, MIM# 604091) PMID:10431237 PMID:10431236
- ERBIN: amber, (monoallelic; Combined immunodeficiency, MONDO:0015131, ERBIN-related; Recurrent respiratory infections) PMID:28126831
- KRT75 (keratin 75): red, (unknown; {Pseudofolliculitis barbae, susceptibility to} 612318)
- TMEM216: green, (biallelic; Joubert syndrome 2, MIM# 608091; MONDO:0011963) PMID:20036350 PMID:20512146
- PTBP1: green, (monoallelic; STAD syndrome, MIM# 621495) PMID:40965981
- SERPINA7: green, (x-linked; Thyroxine-binding globulin QTL MIM#300932; Thyroxine-binding globulin deficiency) PMID:34126618 PMID:32266677
- RRP12: amber, (biallelic; Basal ganglia calcification, idiopathic, 11, autosomal recessive, MIM# 621452)
- GOSR2: green, (biallelic; Epilepsy, progressive myoclonic 6 , MIM#614018; Muscular dystrophy, congenital, with or without seizures, MIM# 620166) PMID:21549339 PMID:24458321
- IGHM: green, (biallelic; Agammaglobulinemia 1, MIM#	601495) PMID:12370281 PMID:8890099
- FXYD2: amber, (monoallelic; Renal hypomagnesemia 2 MONDO:0007937) PMID:17980699 PMID:12763862
- PIK3R5: red, (biallelic; Ataxia-oculomotor apraxia 3, OMIM #615217) PMID:22065524
- PPP1R15B: green, (biallelic; Microcephaly, short stature, and impaired glucose metabolism 2, MIM# 616817) PMID:38159565 PMID:26159176
- SETBP1: green, (monoallelic; Schinzel-Giedion midface retraction syndrome, MIM# 269150; Intellectual disability, autosomal dominant 29, MIM# 616078) PMID:20436468 PMID:25217958
- SERPING1: green, (both monoallelic and biallelic; Angioedema, hereditary, 1 and 2, MIM#106100; Complement component 4, partial deficiency of, MIM#120790) PMID:35386643 PMID:31517426
- ATP6V1A: green, (both monoallelic and biallelic; Cutis laxa, autosomal recessive, type IID MIM#617403; Developmental and epileptic encephalopathy 93 MIM#618012) PMID:29668857 PMID:28065471
- TANGO2: green, (biallelic; Metabolic encephalomyopathic crises, recurrent, with rhabdomyolysis, cardiac arrhythmias, and neurodegeneration, MIM# 616878) PMID:26805782 PMID:30245509
- FCHO1: green, (biallelic; Immunodeficiency 76, MIM# 619164; Combined immunodeficiency) PMID:32098969 PMID:30822429
- RTN2: green, (both monoallelic and biallelic; Spastic paraplegia 12, autosomal dominant, 604805; MONDO:0011489) PMID:22232211 PMID:27165006
- CLN3: green, (biallelic; Ceroid lipofuscinosis, neuronal, 3, MIM# 204200; MONDO:0008767) PMID:7553855
- LHFPL5: green, (biallelic; Deafness, autosomal recessive 67, MIM# 610265) PMID:16459341 PMID:16752389
- ERG: green, (monoallelic; Lymphatic malformation 14, MIM# 620602; Myelodysplasia syndrome, MONDO:0018881, ERG-related) PMID:36928819
- DPP6: red, (monoallelic; Intellectual disability, autosomal dominant 33 (MIM#616311)) PMID:23832105
- ATP6V1E1: green, (biallelic; Cutis laxa, autosomal recessive, type IIC MIM#617402) PMID:28065471 PMID:27023906
- ITGA6: green, (biallelic; Epidermolysis bullosa, junctional, with pyloric stenosis, MIM# 226730) PMID:31502654 PMID:27607025
- KIFBP: green, (biallelic; Goldberg-Shprintzen megacolon syndrome, MIM# 609460) PMID:23427148
- COG6: green, (biallelic; Congenital disorder of glycosylation, type IIl, MIM# 614576) PMID:20605848 PMID:23430903
- VANGL1: red, (monoallelic; Caudal regression syndrome, MIM# 600145; {Neural tube defects, susceptibility to} 182940) PMID:17409324
- RGS10 (regulator of G protein signaling 10): red, (biallelic; Immunodeficiency; short stature) PMID:34315806 PMID:34339853
- DPP9: green, (both monoallelic and biallelic; Hatipoglu immunodeficiency syndrome MIM#620331; Autoinflammatory syndrome MONDO:0019751, DPP9-related) PMID:36112693 PMID:37544411
- PPIP5K2: amber, (biallelic; Deafness, autosomal recessive 100, MIM#	618422) PMID:29590114
- ALG1: green, (biallelic; Congenital disorder of glycosylation, type Ik, MIM# 608540) PMID:26931382
- ITK: green, (biallelic; Lymphoproliferative syndrome 1 MIM# 613011; Lymphadenopathy) PMID:19425169 PMID:22289921
- GHSR: green, (both monoallelic and biallelic; Growth hormone deficiency, isolated partial, MIM# 615925) PMID:25557026 PMID:19789204
- GLIS2: green, (biallelic; Nephronophthisis 7, OMIM#611498; MONDO:0012680) PMID:17618285 PMID:23559409
- P2RX2: green, (monoallelic; Deafness, autosomal dominant 41, MIM# 608224) PMID:23345450 PMID:24211385
- TSHR: green, (both monoallelic and biallelic; Hyperthyroidism, familial gestational, MIM # 603373, MONDO:0011309; Hyperthyroidism, nonautoimmune, MIM# 609152) PMID:7920658 PMID:7800007
- GRIA2: green, (monoallelic; Intellectual disability; autism) PMID:31300657
- ADGRV1: green, (both monoallelic and biallelic; Epilepsy, MONDO:0005027, ADGRV1-related; Usher syndrome, type 2C MIM#60547) PMID:29266188 PMID:29261713
- C3: green, (both monoallelic and biallelic; C3 deficiency MIM#613779; C3 deficiency MIM#613779) PMID:15781264 PMID:1944729
- BUB1B: green, (both monoallelic and biallelic; Mosaic variegated aneuploidy syndrome 1, MIM# 257300; Premature ovarian failure) PMID:32716490 PMID:18548531
- TRIOBP: green, (biallelic; Deafness, autosomal recessive 28, MIM# 609823) PMID:16385458 PMID:16385457
- PTPN2: green, (monoallelic; Autoinflammatory syndrome of childhood, MONDO:0957018, PTPN2-related) PMID:32499645 PMID:27658548
- SEC23A: amber, (both monoallelic and biallelic; Craniolenticulosutural dysplasia (MIM# 607812)) PMID:16980979 PMID:21039434
- CFTR: green, (biallelic; Cystic fibrosis, MIM# 219700; Congenital bilateral absence of vas deferens, MIM# 277180)
- NARS1: green, (both monoallelic and biallelic; Neurodevelopmental disorder with microcephaly, impaired language, and gait abnormalities (NEDMILG), MIM#619091; Neurodevelopmental disorder with microcephaly, i) PMID:32738225 PMID:38495304
- SPATA13: amber, (monoallelic; primary angle-closure glaucoma MONDO:0001868)
- PLN: green, (monoallelic; Cardiomyopathy, dilated, 1P, MIM# 609909; Cardiomyopathy, hypertrophic, 18 (MIM #613874)) PMID:33947203
- WAC: green, (monoallelic; Desanto-Shinawi syndrome, MIM# 616708) PMID:26264232 PMID:25356899
- TSPAN7: amber, (x-linked; Intellectual developmental disorder, X-linked 58, MIM #300210, MONDO:0010266) PMID:10449641 PMID:12070254
- LY9: green, (biallelic; Inborn error of immunity, MONDO:0003778, LY9-related) PMID:40446017
- RPA1: green, (monoallelic; Pulmonary fibrosis and/or bone marrow failure, telomere-related, 6, MIM# 619767; Bone marrow failure) PMID:34767620
- ME2: red, (biallelic; inborn disorder of energy metabolism MONDO:0019243) PMID:39401966
- PLXNA1: green, (both monoallelic and biallelic; Dworschak-Punetha neurodevelopmental syndrome, MIM# 619955; Hypogonadotropic hypogonadism MONDO:0018555, PLXNA1-related) PMID:34054129 PMID:28464511
- LEMD3: green, (monoallelic; Buschke-Ollendorff syndrome MIM#166700; Osteopoikilosis with or without melorheostosis MIM#166700) PMID:34098227 PMID:33598273
- FAM20B (FAM20B glycosaminoglycan xylosylkinase): amber, (biallelic; Desbuquois dysplasia MONDO:0015426) PMID:30847897 PMID:30105814
- SH3KBP1 (SH3 domain containing kinase binding protein 1): amber, (x-linked; Immunodeficiency 61, MIM#	300310) PMID:29636373 PMID:21708930
- XYLT1: green, (biallelic) PMID:30554721 PMID:24581741
- FLAD1: green, (biallelic; Lipid storage myopathy due to flavin adenine dinucleotide synthetase deficiency MIM#255100) PMID:34454814 PMID:34718578
- BRSK2: green, (monoallelic; Neurodevelopmental disorder, MONDO:0700092, BRSK2-related) PMID:30879638
- FGF16: green, (x-linked; Metacarpal 4-5 fusion, MIM#	309630)
- OPHN1: green, (x-linked; Mental retardation, X-linked, with cerebellar hypoplasia and distinctive facial appearance, MIM#300486) PMID:20528889 PMID:9582072
- CHI3L1: red, (unknown; {Asthma-related traits, susceptibility to, 7} 611960; {Schizophrenia, susceptibility to} 181500)
- POLR3B: green, (both monoallelic and biallelic; Charcot-Marie-Tooth disease, demyelinating, type 1I, MIM# 619742; Leukodystrophy, hypomyelinating, 8, with or without oligodontia and/or hypogonadotropic hypogo) PMID:33417887 PMID:22036171
- COL27A1: green, (biallelic; Steel syndrome, MIM #615155) PMID:24986830 PMID:28276056
- CLASP1: red, (biallelic; neurodevelopmental disorder MONDO:0700092, CLASP1-related) PMID:39040917
- TUFT1: green, (biallelic; Woolly hair-skin fragility syndrome, MIM# 620415) PMID:37716648 PMID:36689526
- OTOF: green, (biallelic; Auditory neuropathy, autosomal recessive, 1 (MIM # 601071); Deafness, autosomal recessive 9 (MIM # 601071)) PMID:16371502 PMID:22906306
- BUB1: amber, (biallelic; Primary microcephaly-30 (MCPH30), MIM#620183) PMID:35044816 PMID:19772675
- ZFYVE26: green, (biallelic; Spastic paraplegia 15, autosomal recessive MIM#270700) PMID:24367272 PMID:18394578
- STAB2: red, (monoallelic; Chronic thromboembolic pulmonary hypertension MONDO:0013024, STAB2-related) PMID:40726512
- BAAT: green, (biallelic; Bile acid conjugation defect 1, MIM# 619232) PMID:12704386 PMID:23415802
- P2RY8: amber, (monoallelic; Systemic lupus erythematosus, MONDO:0007915, P2RY8-related) PMID:34889940
- XRCC1: green, (biallelic; Spinocerebellar ataxia, autosomal recessive 26 MIM#617633) PMID:28002403 PMID:29472272
- WNT7B: green, (biallelic; Pulmonary hypoplasia, Diaphragmatic anomalies, Anophthalmia/microphthalmia and Cardiac defects syndrome; Multiple congenital anomalies/dysmorphic features syndr) PMID:35790350
- TAF2: green, (biallelic; Intellectual development disorder, autosomal recessive 40, MIM# 615599) PMID:21937992 PMID:22633631
- TXNL4A: green, (biallelic; Burn-McKeown syndrome, MIM# 608572; Choanal atresia - deafness - cardiac defects - dysmorphism syndrome, MONDO:0012064) PMID:25434003
- TTC1: red, (biallelic; Pontocerebellar hypoplasia, MONDO:0020135, TTC1-related) PMID:40879651
- UPF3B: green, (x-linked; Mental retardation, X-linked, syndromic 14, MIM# 300676) PMID:19377476 PMID:17704778
- GNAI2: green, (monoallelic; Syndromic disease MONDO:0002254, GNAI2-related) PMID:31036916 PMID:40926810
- CYBB: green, (x-linked; Chronic granulomatous disease, X-linked, MIM# 306400) PMID:2556453 PMID:1710153
- CLDN9: green, (biallelic; Deafness, autosomal recessive 116, MIM#619093) PMID:31175426 PMID:19696885
- TOGARAM2: red, (biallelic; Nonsyndromic genetic hearing loss (MONDO:0019497), TOGARAM2-related)
- CASP8: green, (biallelic; Autoimmune lymphoproliferative syndrome, type IIB MIM#607271) PMID:12353035 PMID:25814141
- ZP3: green, (monoallelic; Oocyte maturation defect 3, MIM# 617712) PMID:28886344 PMID:30810869
- DARS2: green, (biallelic; Leukoencephalopathy with brain stem and spinal cord involvement and lactate elevation, MIM# 611105; Charcot-Marie-Tooth disease, axonal, type 2LL, MIM# 621485) PMID:17384640 PMID:15002045
- AJAP1: green, (monoallelic; neurodevelopmental disorder, MONDO:0700092) PMID:38985877
- AHR (aryl hydrocarbon receptor): amber, (biallelic; Retinitis pigmentosa 85 MIM#618345; Foveal hypoplasia 3, MIM# 620958) PMID:29726989 PMID:31896775
- ATIC: green, (biallelic; AICA-ribosiduria due to ATIC deficiency, MIM# 608688) PMID:15114530 PMID:32557644
- CENPP: red, (monoallelic; autosomal dominant nonsyndromic hearing loss; MONDO:0019587) PMID:36071244
- MASP2: red, (biallelic; MASP2 deficiency, MIM# 613791) PMID:12904520
- ZDHHC9: green, (x-linked; Mental retardation, X-linked syndromic, Raymond type MIM# 300799) PMID:26000327 PMID:29681091
- FGA: green, (both monoallelic and biallelic (but biallelic mutations cause a more severe disease form); Afibrinogenemia, congenital (MIM#202400), AR; Amyloidosis, familial visceral (MIM#105200), AD) PMID:31064749 PMID:17295221
- FLNB: green, (both monoallelic and biallelic; spondylocarpotarsal synostosis syndrome MONDO:0010094; filamin-related bone disorder MONDO:0019690) PMID:14991055 PMID:17360453
- SV2B: red, (unknown; seizures) PMID:23617838 PMID:23937191
- TRIP13: green, (biallelic; Mosaic variegated aneuploidy syndrome 3, MIM# 617598; Oocyte maturation defect 9, MIM# 619011) PMID:28553959 PMID:32473092
- LSM7: amber, (biallelic; Leukodystrophy and cerebellar atrophy, MIM# 621191)
- RSPH9: green, (biallelic; Ciliary dyskinesia, primary, 12, MIM#612650) PMID:25789548 PMID:22384920
- VTN: red, (monoallelic; Atypical haemolytic uraemic syndrome) PMID:30377230
- CEP192: red, (both monoallelic and biallelic; microcephaly, short stature, limb-extremity dysplasia, and reduced testicular size) PMID:37981762
- UBE3C: green, (biallelic; Neurodevelopmental disorder with absent speech and movement and behavioral abnormalities, MIM# 620270)
- TRAPPC4: green, (biallelic; Neurodevelopmental disorder with epilepsy, spasticity, and brain atrophy, MIM# 618741) PMID:31794024
- NAV2: amber, (biallelic; Neurodevelopmental disorder, MONDO:0700092, NAV2-related)
- ATP2B2: green, (monoallelic; Deafness, autosomal dominant 82, MIM# 619804; Neurodevelopmental Disorder, MONDO:0700092, ATP2B2-related) PMID:30535804 PMID:15829536
- FOXL2: green, (monoallelic; Blepharophimosis, epicanthus inversus, and ptosis, type 1 with premature ovarian insufficiency (POI) and type II without POI (MIM# 110100)) PMID:31077882 PMID:18642388
- UVSSA: green, (biallelic; UV-sensitive syndrome 3 (MIM#614640)) PMID:31421932
- DNAH14: red, (biallelic; Neurodevelopmental disorder (MONDO#0700092), DNAH14-related)
